# PD138936

Organism: Homo sapiens
Source: Probes & Drugs

Targets (4):
- CAVIN4 (caveolae associated protein 4): covalent
- MURB: covalent
- MURD: covalent
- MURE: covalent
